Organism: Mus musculus
Source: miEAA, miRTarBase mature

microRNAs (9):
- mmu-miR-101c
- mmu-miR-139-5p
- mmu-miR-425-5p
- mmu-miR-466f-3p
- mmu-miR-489-3p
- mmu-miR-667-3p
- mmu-miR-673-5p
- mmu-miR-697
- mmu-miR-878-3p

microRNA set: Atp5g3
